Organism: Homo sapiens
Source: Harmonizome
Protein domains predicted for gene products based on sequence similarity to known domain signatures

RNA polymerase II elongation factor ELL: ELL, ELL2, ELL3
Borealin-like, N-terminal: CDCA8
c-SKI SMAD4-binding domain: SKI, SKIL, SKOR1, SKOR2
Prenylcysteine oxidase: PCYOX1, PCYOX1L
Farnesoic acid O-methyl transferase: CPAMD8
Lysosomal-associated transmembrane protein 4B: LAPTM4B
Splicing factor, RBM39-like: RBM23, RBM39
Neurogenic locus Notch 3: NOTCH3
Nup358/RanBP2 E3 ligase domain: RANBP2
Zinc finger, H2C2-type, histone UAS binding: GIN1
Wnt inhibitory factor (WIF)-1: WIF1
Cdc37, N-terminal domain: CDC37
Niban-like: NIBAN1, NIBAN2, NIBAN3
Coiled-coil domain-containing protein 154: CCDC154
DNA repair protein, Swi5: SWI5
Ribosomal protein S17e: RPS17
Exocyst complex component Sec3, PIP2-binding N-terminal domain: EXOC1, STXBP6
Epithelial membrane protein EMP-3: EMP3
Protein of unknown function DUF4578: C11orf52
CobW/HypB/UreG domain: ZNG1A, ZNG1B, ZNG1E, ZNG1F
Domain of unknown function DUF1794: THAP4
StAR-related lipid transfer protein 5: STARD5
Fibroblast growth factor 18: FGF18
DIS3-like exonuclease 2: DIS3L2
CCAAT-binding transcription factor, subunit B: NFYA
Ribosomal protein L39e: RPL39, RPL39L
Notch ligand, N-terminal: DLL1, DLL3, DLL4, JAG1, JAG2
Coproporphyrinogen III oxidase, conserved site: CPOX
D-galactoside/L-rhamnose binding SUEL lectin domain: ADGRL1, ADGRL2, ADGRL3, EVA1C, PKD1L2
Peptide chain release factor eRF1/aRF1: ETF1

Collection: InterPro Predicted Protein Domain Annotations
